cyclic nucleotide-dependent protein kinase activity
Drosophila melanogaster, Gene Ontology annotations

cNMP-dependent catalysis of the reaction: ATP + a protein = ADP + a phosphoprotein.

Identifier: GO:0004690
Parent terms: is a protein serine/threonine kinase activity
Child terms with annotated genes: cAMP-dependent protein kinase activity (4); cGMP-dependent protein kinase activity (3)
Aspect: molecular function
Evidence codes: IEA electronic annotation

Genes annotated directly: enables, IEA (6):
- CG12069 (uncharacterized protein)
- Pka-C2 (Protein kinase, cAMP-dependent, catalytic subunit 2)
- wts (warts)
- CG4839 (uncharacterized protein)
- Pka-C3 (Protein kinase, cAMP-dependent, catalytic subunit 3)
- Pka-C1 (Protein kinase, cAMP-dependent, catalytic subunit 1)

Further genes annotated to more specific terms (2):
Pkg21D, for
